# CERS2

Organism: Homo sapiens
Source: Harmonizome dataset Pathway Commons Protein-Protein Interactions
Set type: interacting protein
Association: protein-protein associations from low-throughput or high-throughput protein-protein interaction data
Measurement: association by data aggregation

ceramide synthase 2. This gene encodes a protein that has sequence similarity to yeast longevity assurance gene 1. Mutation or overexpression of the related gene in yeast has been shown to alter yeast lifespan. The human protein may play a role in the regulation of cell growth. Alternatively spliced transcript variants encoding the same protein have been described. [provided by RefSeq, Jul 2008] (NCBI Entrez Gene Database, 29956)

Genes (60):
- EDC4 (enhancer of mRNA decapping 4)
- ATXN10 (ataxin 10)
- ATP5PD (ATP synthase peripheral stalk subunit d)
- TBC1D15 (TBC1 domain family member 15)
- GABBR2 (gamma-aminobutyric acid type B receptor subunit 2)
- NCAPD3 (non-SMC condensin II complex subunit D3)
- KIF1B (kinesin family member 1B)
- RAB5IF (RAB5 interacting factor)
- UBC (ubiquitin C)
- ASGR2 (asialoglycoprotein receptor 2)
- LRPPRC (leucine rich pentatricopeptide repeat containing)
- SLIRP (SRA stem-loop interacting RNA binding protein)
- ATAD3A (ATPase family AAA domain containing 3A)
- MSN (moesin)
- CUL1 (cullin 1)
- ATP5PB (ATP synthase peripheral stalk-membrane subunit b)
- ELOVL6 (ELOVL fatty acid elongase 6)
- HADHB (hydroxyacyl-CoA dehydrogenase trifunctional multienzyme complex subunit beta)
- FLOT1 (flotillin 1)
- SLC39A1 (solute carrier family 39 member 1)
- FUBP1 (far upstream element binding protein 1)
- RTN4 (reticulon 4)
- NDN (necdin, MAGE family member)
- HSP90AA1 (heat shock protein 90 alpha family class A member 1)
- HADHA (hydroxyacyl-CoA dehydrogenase trifunctional multienzyme complex subunit alpha)
- ATP5PF (ATP synthase peripheral stalk subunit F6)
- ARHGEF7 (Rho guanine nucleotide exchange factor 7)
- ELOVL5 (ELOVL fatty acid elongase 5)
- ELOVL7 (ELOVL fatty acid elongase 7)
- SKP1 (S-phase kinase associated protein 1)
- ELOVL2 (ELOVL fatty acid elongase 2)
- HSD17B12 (hydroxysteroid 17-beta dehydrogenase 12)
- GIMAP5 (GTPase, IMAP family member 5)
- SLC19A2 (solute carrier family 19 member 2)
- CHP1 (calcineurin like EF-hand protein 1)
- PIP4P1 (phosphatidylinositol-4,5-bisphosphate 4-phosphatase 1)
- ATP5F1B (ATP synthase F1 subunit beta)
- PRKDC (protein kinase, DNA-activated, catalytic subunit)
- ASGR1 (asialoglycoprotein receptor 1)
- ATP6V0C (ATPase H+ transporting V0 subunit c)
- ELOVL4 (ELOVL fatty acid elongase 4)
- PEX6 (peroxisomal biogenesis factor 6)
- ELOVL3 (ELOVL fatty acid elongase 3)
- CEP57 (centrosomal protein 57)
- ELOVL1 (ELOVL fatty acid elongase 1)
- RTN3 (reticulon 3)
- ICAM2 (intercellular adhesion molecule 2)
- PTGES3 (prostaglandin E synthase 3)
- ATP5PO (ATP synthase peripheral stalk subunit OSCP)
- SCAMP3 (secretory carrier membrane protein 3)
- TECR (trans-2,3-enoyl-CoA reductase)
- ATAD3B (ATPase family AAA domain containing 3B)
- RNF213 (ring finger protein 213)
- SLC22A1 (solute carrier family 22 member 1)
- ATP5F1D (ATP synthase F1 subunit delta)
- TMBIM6 (transmembrane BAX inhibitor motif containing 6)
- CYB5R1 (cytochrome b5 reductase 1)
- FBXW11 (F-box and WD repeat domain containing 11)
- IPO9 (importin 9)
- PSMD14 (proteasome 26S subunit, non-ATPase 14)

Link: http://www.ncbi.nlm.nih.gov/gene/29956
